Organism: Macaca mulatta
Source: Gene Ontology annotations
Aspect: biological process
Evidence codes: IBA biological aspect of ancestor; IEA electronic annotation

Genes annotated directly (7):
- NAAA (N-acylethanolamine acid amidase): involved in, IEA
- NAPEPLD (N-acyl phosphatidylethanolamine phospholipase D): involved in, IBA; IEA
- PLA2G4E (phospholipase A2 group IVE): involved in, IEA
- PLAAT1 (phospholipase A and acyltransferase 1): involved in, IEA; IBA
- PLAAT3 (phospholipase A and acyltransferase 3): involved in, IEA; IBA
- PLAAT4 (phospholipase A and acyltransferase 4): involved in, IBA; IEA
- PLAAT5 (phospholipase A and acyltransferase 5): involved in, IBA; IEA

GO term: N-acylphosphatidylethanolamine metabolic process
The chemical reactions and pathways involving N-acylphosphatidylethanolamines. An N-acylphosphatidylethanolamine is a phosphatidylethanolamine substituted at nitrogen by an acyl group.
Identifier: GO:0070292
Synonyms: N-acylphosphatidylethanolamine metabolism; NAPE metabolic process; NAPE metabolism
Parent terms: is a phosphatidylethanolamine metabolic process
